# regulation of myeloid cell differentiation

Organism: Sus scrofa
Source: Gene Ontology annotations
Aspect: biological process
Evidence codes: IBA biological aspect of ancestor; IEA electronic annotation

Any process that modulates the frequency, rate or extent of myeloid cell differentiation.

Genes annotated directly (3):
- MAFB (MAF bZIP transcription factor B): involved in, IBA
- RBM15 (RNA binding motif protein 15): involved in, IEA
- ZFPM1 (zinc finger protein, FOG family member 1): involved in, IEA

Further genes annotated to more specific terms (102):
- EEIG1 (estrogen-induced osteoclastogenesis regulator 1)
- IL23A (interleukin 23 subunit alpha)
- RHEX (regulator of hemoglobinization and erythroid cell expansion)
- HSF1 (heat shock transcription factor 1)
- ETS1 (ETS proto-oncogene 1, transcription factor)
- CD74 (CD74 molecule)
- FES (FES proto-oncogene, tyrosine kinase)
- TGFB1 (transforming growth factor beta 1)
- NFKBIA (NFKB inhibitor alpha)
- TESC (tescalcin)
- LOC100520680 (platelet factor 4)
- CCR1 (C-C motif chemokine receptor 1)
- CCL3L1 (chemokine (C-C motif) ligand 3-like 1)
- STAT3 (signal transducer and activator of transcription 3)
- CTR9 (CTR9 homolog, Paf1/RNA polymerase II complex component)
- TAL1 (TAL bHLH transcription factor 1, erythroid differentiation factor)
- FSTL3 (follistatin like 3)
- TNFAIP6 (TNF alpha induced protein 6)
- INPP5D (inositol polyphosphate-5-phosphatase D)
- BRD1 (bromodomain containing 1)
- TCTA (T cell leukemia translocation altered)
- TNFRSF11A (TNF receptor superfamily member 11a)
- ADIPOQ (adiponectin, C1Q and collagen domain containing)
- GPR55 (G protein-coupled receptor 55)
- TNFSF11 (TNF superfamily member 11)
- CNOT4 (CCR4-NOT transcription complex subunit 4)
- LDB1 (LIM domain binding 1)
- MAPK14 (mitogen-activated protein kinase 14)
- IL34 (interleukin 34)
- TFE3 (transcription factor binding to IGHM enhancer 3)
- HOXA7 (homeobox A7)
- GPR137B (G protein-coupled receptor 137B)
- HOXB8 (homeobox B8)
- HCLS1 (hematopoietic cell-specific Lyn substrate 1)
- STAT5A (signal transducer and activator of transcription 5A)
- STAT5B (signal transducer and activator of transcription 5B)
- TMEM178A (transmembrane protein 178A)
- PLA2G3 (phospholipase A2 group III)
- ISG15 (ISG15 ubiquitin like modifier)
- RIPK1 (receptor interacting serine/threonine kinase 1)
- KDM1A (lysine demethylase 1A)
- ACVR1B (activin A receptor type 1B)
- HAX1 (HCLS1 associated protein X-1)
- PITHD1 (PITH domain containing 1)
- MEIS1 (Meis homeobox 1)
- HSPA9 (heat shock protein family A (Hsp70) member 9)
- RAB7B (RAB7B, member RAS oncogene family)
- POU4F1 (POU class 4 homeobox 1)
- OCSTAMP (osteoclast stimulatory transmembrane protein)
- SCIN (scinderin)
- TYROBP (transmembrane immune signaling adaptor TYROBP)
- LEF1 (lymphoid enhancer binding factor 1)
- POU4F2 (POU class 4 homeobox 2)
- CDK6 (cyclin dependent kinase 6)
- MIMS2 (mitochondrial inner membrane scaffold 2)
- ACVR2A (activin A receptor type 2A)
- APCS (amyloid P component, serum)
- MTOR (mechanistic target of rapamycin kinase)
- RARA (retinoic acid receptor alpha)
- TREM2 (triggering receptor expressed on myeloid cells 2)
- MEF2C (myocyte enhancer factor 2C)
- UBASH3B (ubiquitin associated and SH3 domain containing B)
- TRIB1 (tribbles pseudokinase 1)
- HMGB2 (high mobility group box 2)
- P4HTM (prolyl 4-hydroxylase, transmembrane)
- CDC73 (cell division cycle 73)
- PTK2B (protein tyrosine kinase 2 beta)
- MYC (MYC proto-oncogene, bHLH transcription factor)
- ABCB10 (ATP binding cassette subfamily B member 10)
- GLUL (glutamate-ammonia ligase)
- ZNF16 (zinc finger protein 16)
- HOXA9 (homeobox A9)
- ZBTB16 (zinc finger and BTB domain containing 16)
- DCSTAMP (dendrocyte expressed seven transmembrane protein)
- MTURN (maturin, neural progenitor differentiation regulator homolog)
- TRAF6 (TNF receptor associated factor 6)
- LTF (lactotransferrin)
- FBXW7 (F-box and WD repeat domain containing 7)
- CSF1 (colony stimulating factor 1)
- IL12B (interleukin 12B)
- CTNNBIP1 (catenin beta interacting protein 1)
- C1QC (complement C1q C chain)
- EVI2B (ecotropic viral integration site 2B)
- QKI (QKI, KH domain containing RNA binding)
- CSF3 (colony stimulating factor 3)
- GATA1 (GATA binding protein 1)
- THPO (thrombopoietin)
- PPARGC1B (PPARG coactivator 1 beta)
- HOXA5 (homeobox A5)
- MED1 (mediator complex subunit 1)
- LRRC17 (leucine rich repeat containing 17)
- INHBA (inhibin subunit beta A)
- PRXL2A (peroxiredoxin like 2A)
- CD4 (CD4 molecule)
- RCOR1 (REST corepressor 1)
- STAT1 (signal transducer and activator of transcription 1)
- FBN1 (fibrillin 1)
- IFNG (interferon gamma)
- PRKDC (protein kinase, DNA-activated, catalytic subunit)
- LEO1 (LEO1 homolog, Paf1/RNA polymerase II complex component)
- MEIS2 (Meis homeobox 2)
- TNF (tumor necrosis factor)

Identifier: GO:0045637
Parent terms: is a regulation of hemopoiesis
Regulates: regulates myeloid cell differentiation
Child terms with annotated genes: regulation of myeloid leukocyte differentiation (58); negative regulation of myeloid cell differentiation (39); positive regulation of myeloid cell differentiation (61); regulation of erythrocyte differentiation (29); regulation of megakaryocyte differentiation (13); regulation of platelet formation (1)
